Sucrase-Isomaltase Deficiency
Homo sapiens, PathWhiz, Enrichment Map gene sets

Identifier: PW121877

Genes (4):
GPI, GUSB, HK1, UGT8
